subserous uterine fibroid
Rattus norvegicus, Rat Genome Database disease ontology annotations

An uterine fibroid that is located adjacent to the outside of the uterus.

Identifier: DOID:13560
Synonyms: subserous leiomyoma of uterus
Parent terms: is a uterine fibroid
Evidence codes: ISO sequence orthology

Genes annotated directly (1):
- Tnrc6b (trinucleotide repeat containing adaptor 6B): severity, ISO PMID:23892540
